Organism: Canis lupus familiaris
Source: Gene Ontology annotations
Aspect: biological process
Evidence codes: IBA biological aspect of ancestor; IEA electronic annotation

Genes annotated directly (4):
- BRINP1 (BMP/retinoic acid inducible neural specific 1): involved in, IBA
- BRINP2 (BMP/retinoic acid inducible neural specific 2): involved in, IBA; IEA
- BRINP3 (BMP/retinoic acid inducible neural specific 3): involved in, IBA
- NR4A2 (nuclear receptor subfamily 4 group A member 2): involved in, IBA; IEA

Further genes annotated to more specific terms (52):
WNT5A, LHX5, NFIB, B4GALT5, SIN3A, PROX1, CSF1R, BLOC1S2, EPHA4, MNX1, TOX, OGDH, UQCRQ, SEMA3E, ZMIZ1, CTNNB1, MAP2, SHANK3, NDNF, PTF1A, FAIM2, DRAXIN, KIFBP, ASCL1, ERBB4,
LMX1A, GRID2, PLXNA1, RAPGEF2, WNT2, SZT2, LHX6, NRP2, NOVA2, FOXP2, TBX20, C12orf57, CBLN1, TBR1, WNT1, PALS1, GBA2, CHD5, LHX1, SPAST, C21orf91, ARHGAP35, OPHN1, CEND1, DLL4,
INHBA, LHX8

GO term: central nervous system neuron differentiation
The process in which a relatively unspecialized cell acquires specialized features of a neuron whose cell body resides in the central nervous system.
Identifier: GO:0021953
Parent terms: is a neuron differentiation; part of central nervous system development
Child terms with annotated genes: ventral spinal cord interneuron differentiation (2); spinal cord motor neuron differentiation (2); spinal cord association neuron differentiation (2); commissural neuron differentiation in spinal cord (1); cerebellar Purkinje cell differentiation (3); cerebellar granule cell differentiation (4); pyramidal neuron differentiation (3); forebrain neuron differentiation (21); olfactory bulb interneuron differentiation (2); central nervous system neuron development (25); amacrine cell differentiation (1); midbrain dopaminergic neuron differentiation (5)
